# hepatocellular clear cell carcinoma

Organism: Rattus norvegicus
Source: Rat Genome Database disease ontology annotations
Evidence codes: ISO sequence orthology

Genes annotated directly (5):
- Lep (leptin): ISO PMID:20723213
- Lepr (leptin receptor): ISO PMID:20723213
- Idh1 (isocitrate dehydrogenase (NADP(+)) 1): disease progression, ISO PMID:25355558; ISO PMID:28403884
- Idh2 (isocitrate dehydrogenase (NADP(+)) 2): disease progression, ISO PMID:25355558
- Tert (telomerase reverse transcriptase): ISO PMID:20723213 | disease progression, ISO PMID:28460432

Identifier: DOID:5016
Synonyms: clear cell carcinoma of the liver cells; hepatocellular carcinoma, clear cell type
Parent terms: is a hepatocellular carcinoma
